# Rfxap (regulatory factor X-associated protein)

Organism: Mus musculus
Source: TFLink, small-scale evidence

Targets (9):
- -: inferred by curator [TRRUST]; PMID 29087512, 11258423
- H2-Aa (histocompatibility 2, class II antigen A, alpha): inferred by curator [TRRUST]; PMID 29087512, 11258423; inferred by curator [TRRUST]; PMID 29087512, 11258423
- H2-Ab1 (histocompatibility 2, class II antigen A, beta 1): inferred by curator [TRRUST]; PMID 29087512, 11258423; inferred by curator [TRRUST]; PMID 29087512, 11258423
- H2-DMa (histocompatibility 2, class II, locus DMa): inferred by curator [TRRUST]; PMID 29087512, 11258423
- H2-DMb1 (histocompatibility 2, class II, locus Mb1): inferred by curator [TRRUST]; PMID 29087512, 11258423
- H2-Ea (histocompatibility 2, class II antigen E alpha): inferred by curator [TRRUST]; PMID 29087512, 11258423
- H2-Eb1 (histocompatibility 2, class II antigen E beta): inferred by curator [TRRUST]; PMID 29087512, 11258423
- H2-Oa (histocompatibility 2, O region alpha locus): inferred by curator [TRRUST]; PMID 29087512, 11258423; inferred by curator [TRRUST]; PMID 29087512, 11258423
- H2-Ob (histocompatibility 2, O region beta locus): inferred by curator [TRRUST]; PMID 29087512, 11258423; inferred by curator [TRRUST]; PMID 29087512, 11258423
